Organism: Homo sapiens
Source: Harmonizome dataset GO Biological Process Annotations 2025
Set type: biological process
Association: gene-biological process associations from curated gene annotations
Measurement: association by literature curation

Genes (7):
- PUM3 (pumilio RNA binding family member 3)
- ZNF83 (zinc finger protein 83)
- KAT2B (lysine acetyltransferase 2B)
- BANF1 (barrier to autointegration nuclear assembly factor 1)
- TINF2 (TERF1 interacting nuclear factor 2)
- XRCC1 (X-ray repair cross complementing 1)
- SPINDOC (spindlin interactor and repressor of chromatin binding)

Gene list: regulation of protein ADP-ribosylation
Any process that modulates the frequency, rate or extent of protein ADP-ribosylation. Protein ADP-ribosylation is the transfer, from NAD, of ADP-ribose to protein amino acids. (Gene Ontology, GO_0010835)
Link: http://amigo.geneontology.org/amigo/term/GO:0010835
